Organism: Homo sapiens
Source: DrugCentral

Targets (5):
- CHRM1 (cholinergic receptor muscarinic 1): antagonist; mechanism of action; pKi 9; gpcr
- CHRM2 (cholinergic receptor muscarinic 2): antagonist; mechanism of action; pKi 9.3; gpcr
- CHRM3 (cholinergic receptor muscarinic 3): antagonist; mechanism of action; pKi 9.8; gpcr
- CHRM4 (cholinergic receptor muscarinic 4): pKi 9.9; gpcr
- CHRM5 (cholinergic receptor muscarinic 5): pKi 9.2; gpcr

Compound: hyoscyamine
